Organism: Homo sapiens
Source: Probes & Drugs

Targets (6):
- PRKDC (protein kinase, DNA-activated, catalytic subunit): inhibitor; biochemical pActivity 8.52; cellular pActivity 7.11
- PIK3CB (phosphatidylinositol-4,5-bisphosphate 3-kinase catalytic subunit beta): biochemical pActivity 8.27
- PIK3CA (phosphatidylinositol-4,5-bisphosphate 3-kinase catalytic subunit alpha): biochemical pActivity 8.13
- MTOR (mechanistic target of rapamycin kinase): biochemical pActivity 4.65
- PIK3CD (phosphatidylinositol-4,5-bisphosphate 3-kinase catalytic subunit delta): biochemical pActivity 8.88
- PIK3CG (phosphatidylinositol-4,5-bisphosphate 3-kinase catalytic subunit gamma): biochemical pActivity 6.43

Compound: Nedisertib
